Curated Gene Ontology annotations of one organism
Evidence codes: ISS sequence or structural similarity

mitochondrial inner membrane (cellular component, GO:0005743)
- MT-CYB (Cytochrome b): located in, ISS

Organism: Eunectes murinus
